nuclear microtubule
Homo sapiens, Harmonizome dataset COMPARTMENTS Text-mining Protein Localization Evidence Scores

Any microtubule in the nucleus of a cell. (Gene Ontology, GO_0005880)

Set type: cellular component
Association: protein-cellular component associations from automated text-mining of biomedical literature
Measurement: association by text-mining

Genes (12):
EML3, TUBGCP2, KIF9, NMT1, SUN1, CYTH1, PCNT, CALM3, CALM1, CALM2, TUBA1A, TIMP1
